Organism: Homo sapiens
Source: Harmonizome dataset PFOCR Pathway Figure Associations 2024
Set type: pathway
Association: protein-pathway associations extracted from figures in published literature
Measurement: association by literature curation

Genes (7):
- AR (androgen receptor)
- ATM (ATM serine/threonine kinase)
- CD2 (CD2 molecule)
- CHEK1 (checkpoint kinase 1)
- NDN (necdin, MAGE family member)
- RB1 (RB transcriptional corepressor 1)
- TOP2A (DNA topoisomerase II alpha)

Set: PMC2840217__F7
Changes in cell cycle regulation in response to MG132 (A), methylmercury (MeHg, B), and cadmium (Cd, C) in MEF cells (Pathway Figure Optical Character Recognition, )
Study: PMC2840217
Link: https://pfocr.wikipathways.org/figures/PMC2840217__F7.html
